Organism: Drosophila melanogaster
Source: Gene Ontology annotations
Aspect: cellular component
Evidence codes: IDA direct assay; IPI physical interaction

Genes annotated directly (9):
- nesd (nessun dorma): located in, IDA PMID:21187330
- mino (minotaur): located in, IDA PMID:23788724
- pav (pavarotti): located in, IDA PMID:22135360
- vsg (visgun): located in, IDA PMID:22135360
- kel (kelch): located in, IDA PMID:9118811
- sgg (shaggy): located in, IDA PMID:16570248
- cher (cheerio): located in, IDA PMID:10477759
- sosie (sosie): located in, IDA PMID:23213377
- Cul3 (Cullin 3): colocalizes with, IDA PMID:20065088; IPI with kel PMID:20065088

Further genes annotated to more specific terms (4):
- sqh (spaghetti squash)
- ck (crinkled)
- Lpin (Lipin)
- hts (hu li tai shao)

GO term: female germline ring canal
An intercellular bridge that connects the germline cells of a female cyst.
Identifier: GO:0035324
Parent terms: is a germline ring canal
Child terms with annotated genes: female germline ring canal outer rim (2); female germline ring canal inner rim (5)
